GO term: calcium ion import into sarcoplasmic reticulum
Species: Macaca mulatta
Database: Gene Ontology annotations
Description: The directed movement of calcium ions into a sarcoplasmic reticulum.
Identifier: GO:1990036
Parent terms: is a intracellular transport; is a sarcoplasmic reticulum calcium ion transport
Aspect: biological process
Evidence codes: IEA electronic annotation

Genes annotated directly (1):
- ATP2A2 (ATPase sarcoplasmic/endoplasmic reticulum Ca2+ transporting 2): involved in, IEA
